# GPR126

Organism: Homo sapiens
Source: miEAA, NPInter mature

microRNAs (18):
hsa-miR-3136-5p, hsa-miR-30e-3p, hsa-miR-146a-3p, hsa-miR-654-3p, hsa-miR-215-5p, hsa-miR-145-3p, hsa-miR-1257, hsa-miR-632, hsa-miR-382-3p, hsa-miR-5195-3p, hsa-miR-4288, hsa-miR-192-3p, hsa-miR-3145-3p, hsa-miR-218-1-3p, hsa-miR-33a-3p, hsa-miR-30b-3p, hsa-miR-30d-3p, hsa-miR-1231
